GO term: response to peptide hormone
Species: Mus musculus
Database: Gene Ontology annotations
Description: Any process that results in a change in state or activity of a cell or an organism (in terms of movement, secretion, enzyme production, gene expression, etc.) as a result of a peptide hormone stimulus. A peptide hormone is any of a class of peptides that are secreted into the blood stream and have endocrine functions in living animals.
Identifier: GO:0043434
Synonyms: response to peptide hormone stimulus; response to polypeptide hormone stimulus
Parent terms: is a response to hormone; is a response to nitrogen compound; is a response to oxygen-containing compound
Child terms with annotated genes: response to insulin (255); response to glucagon (21); response to luteinizing hormone (8); response to corticotropin-releasing hormone (6); response to growth hormone (32); response to cholecystokinin (3); cellular response to peptide hormone stimulus (297); response to gonadotropin-releasing hormone (9); response to vasopressin (6); response to thyrotropin-releasing hormone (2); response to prolactin (6); response to melanocyte-stimulating hormone (3); response to angiotensin (56); response to endothelin (15); response to gastrin (1)
Aspect: biological process
Further genes annotated only to more specific terms: 386
Evidence codes: IBA biological aspect of ancestor; IDA direct assay; IEA electronic annotation; IMP mutant phenotype; ISO sequence orthology; ISS sequence or structural similarity

Genes annotated directly (21):
- Plcb1 (phospholipase C, beta 1): involved in, ISO; IEA
- Serpina3i (serine (or cysteine) peptidase inhibitor, clade A, member 3I): acts upstream of or within, IDA PMID:15795238
- Serpina1a (serine (or cysteine) peptidase inhibitor, clade A, member 1A): acts upstream of or within, IDA PMID:15795238 | involved in, IEA
- Stat5b (signal transducer and activator of transcription 5B): involved in, IBA; ISO
- Stat5a (signal transducer and activator of transcription 5A): acts upstream of or within, IDA PMID:12388746 | involved in, IBA
- Serpina1b (serine (or cysteine) preptidase inhibitor, clade A, member 1B): acts upstream of or within, IDA PMID:15795238 | involved in, IEA
- Serpina1d (serine (or cysteine) peptidase inhibitor, clade A, member 1D): acts upstream of or within, IDA PMID:15795238 | involved in, IEA
- Serpina3g (serine (or cysteine) peptidase inhibitor, clade A, member 3G): acts upstream of or within, IDA PMID:15795238
- Prlh (prolactin releasing hormone): acts upstream of or within, IMP PMID:19033670 | involved in, IBA
- Prkci (protein kinase C, iota): involved in, ISO; IEA
- Gusb (glucuronidase, beta): acts upstream of or within, IMP PMID:31974587; IMP (occurs in cranium) PMID:36355797
- Serpina3f (serine (or cysteine) peptidase inhibitor, clade A, member 3F): acts upstream of or within, IDA PMID:15795238
- Serpina3k (serine (or cysteine) peptidase inhibitor, clade A, member 3K): acts upstream of or within, IDA PMID:15795238
- Serpina3n (serine (or cysteine) peptidase inhibitor, clade A, member 3N): acts upstream of or within, IDA PMID:15795238
- Serpina3m (serine (or cysteine) peptidase inhibitor, clade A, member 3M): acts upstream of or within, IDA PMID:15795238
- Srd5a2 (steroid 5 alpha-reductase 2): involved in, ISO; IEA
- Serpina1e (serine (or cysteine) peptidase inhibitor, clade A, member 1E): acts upstream of or within, IDA PMID:15795238 | involved in, IEA
- Serpina3c (serine (or cysteine) peptidase inhibitor, clade A, member 3C): acts upstream of or within, IDA PMID:15795238
- Serpina1c (serine (or cysteine) peptidase inhibitor, clade A, member 1C): acts upstream of or within, IDA PMID:15795238 | involved in, IEA
- Eif2b5 (eukaryotic translation initiation factor 2B, subunit 5 epsilon): involved in, ISS; ISO; IEA
- Stat3 (signal transducer and activator of transcription 3): involved in, IBA; IEA

Genes annotated directly: involved in, IEA (34):
- Btg2 (BTG anti-proliferation factor 2)
- Star (steroidogenic acute regulatory protein)
- Ass1 (argininosuccinate synthetase 1)
- Stc2 (stanniocalcin 2)
- Slco1b2 (solute carrier organic anion transporter family, member 1b2)
- Hmgcs2 (3-hydroxy-3-methylglutaryl-Coenzyme A synthase 2)
- Bsg (basigin)
- Jund (jun D proto-oncogene, AP-1 transcription factor subunit)
- Oxt (oxytocin)
- Col1a1 (collagen, type I, alpha 1)
- Ins1 (insulin I)
- Srebf1 (sterol regulatory element binding transcription factor 1)
- Serpinb9g (serine (or cysteine) peptidase inhibitor, clade B, member 9g)
- Serpina11 (serine (or cysteine) peptidase inhibitor, clade A (alpha-1 antiproteinase, antitrypsin), member 11)
- Lta4h (leukotriene A4 hydrolase)
- Btg1 (BTG anti-proliferation factor 1)
- Hhex (hematopoietically expressed homeobox)
- Serpina7 (serine (or cysteine) peptidase inhibitor, clade A (alpha-1 antiproteinase, antitrypsin), member 7)
- Gh (growth hormone)
- Lrp5 (low density lipoprotein receptor-related protein 5)
- Ereg (epiregulin)
- Cyp11b2 (cytochrome P450, family 11, subfamily b, polypeptide 2)
- Phb1 (prohibitin 1)
- Gnrh1 (gonadotropin releasing hormone 1)
- Timp1 (tissue inhibitor of metalloproteinase 1)
- Nudc (nudC nuclear distribution protein)
- Nefl (neurofilament, light polypeptide)
- Trim24 (tripartite motif-containing 24)
- Bmp7 (bone morphogenetic protein 7)
- Dag1 (dystroglycan 1)
- Serpinb9d (serine (or cysteine) peptidase inhibitor, clade B, member 9d)
- Serpinb9h (serine (or cysteine) peptidase inhibitor, clade B, member 9h)
- Areg (amphiregulin)
- Serpinb9e (serine (or cysteine) peptidase inhibitor, clade B, member 9e)

Genes annotated directly: involved in, IBA (9):
- Reg1 (regenerating islet-derived 1)
- Reg2 (regenerating islet-derived 2)
- Reg3a (regenerating islet-derived 3 alpha)
- Reg3b (regenerating islet-derived 3 beta)
- Reg3g (regenerating islet-derived 3 gamma)
- Stat1 (signal transducer and activator of transcription 1)
- Stat2 (signal transducer and activator of transcription 2)
- Stat4 (signal transducer and activator of transcription 4)
- Stat6 (signal transducer and activator of transcription 6)

Genes annotated directly: involved in, ISO (16):
Aldob, Apoc3, Atp2a1, Atp2a2, Braf, Ccnd3, Eif2b1, Eif2b2, Eif2b3, Eif2b4, Gatm, Nos1, Plcd1, Pld1, Pld2, Sts
